ZNF354B (zinc finger protein 354B)
Homo sapiens, ChEA3 tissue library, lymphatic

Content: genes co-expressed with the factor in samples of this tissue

Co-expressed genes (300):
LDHAL6EP, SACK1A, H4C8, PLCG2, RP11-497H16.8, H3C3, RP11-241F15.3, USP54, H3C12, H3C15, H3C14, MME, CSAG1, TTC6, AC142525.1, H3C2, RP11-928F19.3, CDC42EP3P1, RP11-478B11.2, LRRC58, NAALADL2, GTF2H2, RP11-32B5.2, ZNF519P3, TP53TG3F,
CARS1P2, GRK1, VCY, VCY1B, H3C8, MAGEA2, STEAP2, GTF2H2C, RP11-1J11.1, EFL1P2, RP11-810K23.9, H4C11, AC133551.1, TP53TG3B, TMEFF2, H4C1, RP11-498E11.2, HTR2C, RP11-810K23.10, MAGEA3, BCAP31P1, H3C10, PLA2G4F, EEF1B2P8, EPHA6,
GAGE12F, GAGE12G, NF1P1, RAC1P9, H4C14, RP11-20I6.1, H2BC9, RP11-744O11.2, NF1P2, RP11-137L10.5, H4C10P, OR8D1, H2BC13, H2BC12, RP11-419C19.3, H1-2, H2BC7, FBXL17, H2BC6, AR, RP11-139F4.2, MAGEA12, FOXA1, HOXB13, RP11-476J6.1,
H2BC11, H2BC27P, H3C7, VDAC2P1, IGHV1OR15-6, H2BC3, OR11J2P, LRBA, CEP70, H2BC17, CYP4F30P, H2BC10, OR13K1P, GPR158, RP11-419C19.1, ZBBX, CSAG4, BDP1, NBEAP1, H4C5, H2BC15, NF1P9, RLN1, BARD1, ARHGEF26,
DSC2, GTF2IP3, RPS26P5, RP1-34B20.21, MAGEA6, ZNF519P2, OR52E7P, PPFIA2, H2BC4, H4C4, H2AC11, USP24P1, STEAP1, RP11-241F15.1, H2AC13, GAGE1, CTC-830E23.1, RP11-429A20.2, HMGN1P12, PATE3, IL1RAPL1, H2AC6, PPP3CA, CARTPT, ANK3,
RAB6C, H4C2, GPRIN2, IGHVIII-11-1, RP11-566K19.11, RP11-1081M5.3, USP9Y, DEUP1, SLC4A4, WDR74, ATP5MC1P3, RP11-566K19.8, RP11-521A24.1, H3C11, H1-5, H2BC5, RANBP3L, SNX18P2, RP11-500K19.2, OR11J5P, CDR1, RP11-341B24.3, GARIN6, KLHL1, PRKD1,
H2AC16, OR7E96P, POTEI, NCAM2, RP11-512G4.1, H2AC8, FOLH1, GAGE13, SLC30A4, AC124312.1, RP3-405J10.5, H2AC19, STX19, TMEM125, AP1M2, SNX18P12, RP11-846F4.10, DNASE2B, OR8B1P, AKAP8P1, RP11-285M22.2, PHF2P2, RNF225, PKP3, RP11-268G12.2,
MAGEC2, MAOA, CDK19, C10orf62, OCLN, RBBP8NL, AC009237.2, KCNN2, H3C1, NEIL3, MIA3, OR8B6P, CPNE3, OR8D2, CNTNAP4, RP5-1046G13.2, UBL5P4, TRPV6, H2BC14, FOXD4L5, CHRM1, OR8X1P, CYP2C58P, ARHGAP42P1, CH17-38B12.4,
PRAC1, DNTT, RP11-548K12.3, NRSN1, OR8B9P, TMEM144, DBT, H2AC12, PTGFR, TMEM33, GULP1, OR52Q1P, AC003989.3, ERI2, GUSBP9, UBE3A, STXBP5L, H4C9, SNX18P10, RP11-299A16.1, ITPRID2, RP11-15B17.2, CSMD1, OR8F1P, LUZP2,
NETO1, ADGRG6, GRHL2, RP11-439M15.1, MTCO1P29, EPN3, HLTF, OR8B4, HOXC13, CFAP69, OR52E4, H2AC14, H2BC12L, RNF224, IRF6, FAR2P4, RETREG1, ZNF772, DEFB126, UBE2V2P2, BNIP3P39, AC006499.1, RP11-72M10.4, H3C4, RP11-678L1.1,
KDM6A, SYCE3, H1-4, H2AC20, MMP16, OR13H1, COX7B2, RP11-797J4.1, CTB-14A14.2, LAMA3, MANEA, GTF2H2B, AC003989.4, THAP12P4, H2BC21, OR7E91P, OR1AA1P, RBMY2YP, NLGN4X, H2BC8, SP9, SDHDP1, ANKRD20A8P, OR52N5, SYT4,
UGT2B17, ZBTB41, SSX2IP, RP11-241F15.10, OPRK1, H2BC18, RHOT1P2, EPB41L4B, CLCN3, CTC-535M15.1, CDRT15P10, DSEL, BSNDP2, RP11-554D14.3, TRAJ49, RP11-12N13.2, CTC-461H2.2, PEG3, CXADRP2, RAB6C-AS1, KB-1562D12.3, GAGE12J, MAGEA2B, FAR2P1, SLITRK3
